Organism: Homo sapiens
Source: Probes & Drugs

Targets (6):
- HTT (huntingtin): biochemical pActivity 5.5
- IMPA1 (inositol monophosphatase 1): biochemical pActivity 4.55
- KDM4E (lysine demethylase 4E): biochemical pActivity 4.5
- KMT2A (lysine methyltransferase 2A): biochemical pActivity 4.4
- MEN1 (menin 1): biochemical pActivity 4.4
- RXFP1 (relaxin family peptide receptor 1): biochemical pActivity 4.45

Compound: WAY-651380
